# hypopigmentation-punctate palmoplantar keratoderma syndrome

Organism: Homo sapiens
Source: GenCC gene-disease validity submissions

Genes (1):
- ENPP1 (ectonucleotide pyrophosphatase/phosphodiesterase 1): limited (autosomal dominant, Ambry Genetics); limited (autosomal dominant, ClinGen) PMID:24075184 PMID:26617416; strong (autosomal dominant, Genomics England PanelApp); strong (autosomal dominant, Labcorp Genetics (formerly Invitae)) PMID:24075184 PMID:26617416; 3 more

Identifier: MONDO:0014227
